Organism: Homo sapiens
Source: Harmonizome dataset GO Biological Process Annotations
Set type: biological process
Association: gene-biological process associations from curated gene annotations
Measurement: association by literature curation

Genes (2):
- CASQ2 (calsequestrin 2)
- RYR2 (ryanodine receptor 2)

Gene set: purkinje myocyte to ventricular cardiac muscle cell communication
The process that mediates interactions between a Purkinje myocyte and its surroundings that contributes to the process of the Purkinje myocyte communicating with a ventricular cardiac muscle cell in cardiac conduction. Encompasses interactions such as signaling or attachment between one cell and another cell, between a cell and an extracellular matrix, or between a cell and any other aspect of its environment. (Gene Ontology, GO_0086068)
Link: http://amigo.geneontology.org/amigo/term/GO:0086068
